Relations of Homo sapiens UNC79 in curated interaction databases, through Pathway Commons

UNC79 interacts with AGR2 (BioGRID) [PMID 30575818]; CALM2 (IntAct) [PMID 34929720]; EZH2 (BioGRID) [PMID 27634302]; H2AC4 (IntAct/BioGRID) [PMID 30021884]; H2AC8 (IntAct/BioGRID) [PMID 30021884]; HMGA1 (IntAct/BioGRID) [PMID 30021884]; IGHA1 (IntAct) [PMID 15174051]; NALCN (IntAct) [PMID 34929720]; NALF1 (IntAct) [PMID 34929720]; SAE1 (BioGRID) [PMID 17353931]; UBC (BioGRID) [PMID 23314748]; UNC80 (IntAct) [PMID 34929720]; YWHAQ (BioGRID) [PMID 17353931].
UNC79 is in a complex with CALM2 (IntAct) [PMID 14681455, 33203861, 34929720, 35387979]; NALCN (IntAct) [PMID 14681455, 33203861, 34929720, 35387979]; NALF1 (IntAct) [PMID 14681455, 33203861, 34929720, 35387979]; UNC80 (IntAct) [PMID 14681455, 33203861, 34929720, 35387979].